Organism: Rattus norvegicus
Source: Rat Genome Database disease ontology annotations
Evidence codes: ISO sequence orthology

Genes annotated directly (1):
- Fadd (Fas associated via death domain): ISO from OMIM; ISO from ClinVar PMID:25741868

Disease: immunodeficiency 90
A primary immunodeficiency disease that is characterized by infancy or early childhood with recurrent fevers and bacterial or viral infections associated with central nervous system symptoms, including irritability, drowsiness, variable seizures, and white matter abnormalities on brain imaging and that has material basis in homozygous or compound heterozygous mutation in the FADD gene on chromosome 11q13.
Identifier: DOID:0061060
Synonyms: FADD deficiency; FADD-RELATED CONDITION; FADD-RELATED IMMUNODEFICIENCY; IMD90; immunodeficiency 90 with encephalopathy, functional hyposplenia, and hepatic dysfunction; INFECTIONS, RECURRENT, ASSOCIATED WITH ENCEPHALOPATHY, HEPATIC DYSFUNCTION, AND CARDIOVASCULAR MALFORMATIONS
Parent terms: is a autosomal recessive disease; is a liver disease; is a primary immunodeficiency disease; is a Cardiovascular Abnormalities; is a brain disease
